microRNA set: GO0030151 molybdenum ion binding
Species: Homo sapiens
Database: miEAA, miRWalk GO mature

microRNAs (5):
- hsa-miR-100-5p
- hsa-miR-155-5p
- hsa-miR-17-5p
- hsa-miR-26b-5p
- hsa-miR-335-5p
